# SRP68

Organism: Homo sapiens
Source: Enrichr library BioPlex 2017
Set type: proteins that physically interact with the named protein or belong to its complex
Resource: http://bioplex.hms.harvard.edu/

Genes (23):
AXDND1, CDC27, CEBPZ, DDX31, EBNA1BP2, EPB41L2, FZR1, GIMAP8, GTPBP4, MYBBP1A, NIFK, NOP2, PUM3, RBM28, RBM34, RPL18A, RPL26L1, RPL3, SRP14, SRP19, SRP54, SRP72, SRP9
